Organism: Arabidopsis thaliana
Source: AGRIS AtRegNet

Confirmed direct targets, PMID 25533953 (1):
CYP98A3

Transcription factor: GT-1 (AT1G13450)
